Gene set: PMC6719800-NIHMS1538149-supplement-2.xlsx-L NHEK DIFF UP GENES-GeneName
Species: Homo sapiens
Database: Enrichr library Rummagene signatures
Study: PMC6719800
Set type: gene sets mined from supplementary tables of open-access papers
Resource: https://rummagene.com/

Labelled up (854):
AAK1, AARS1, ABCA12, ABCA2, ABCA3, ABCB6, ABCG1, ABHD14B, ABHD4, ABLIM1, ACAP2, ACCS, ACRBP, ACSL1, ADAM17, ADAMTS13, ADAMTSL4, ADAP2, ADCY7, ADGRE2, ADGRE5, ADGRF4, ADGRG1, ADHFE1, ADM,
ADM2, ADSS1, ADTRP, AGR2, AHR, AIF1L, AIFM2, AK3, AKAP17A, AKAP17BP, AKR1C1, AKR1C2, AKR1C3, AKR1C4, AKTIP, ALDH1L2, ALDH3A1, ALDH3B2, ALDH4A1, ALDH6A1, ALOX12B, ALOX15B, ALPK1, ALS2CL, AMOTL2,
AMT, AMY1A, AMY1B, AMY1C, AMY2A, AMY2B, ANKRA2, ANKRD22, AOC2, AOC3, APOBEC3B, APOBEC3D, APOBEC3F, APOBEC3G, APOBEC3H, ARFGEF3, ARG2, ARHGAP26, ARHGAP27, ARHGAP30, ARHGAP5, ARHGEF2, ARHGEF37, ARHGEF4, ARL4D,
ARRDC1, ARSG, ASS1, ATF5, ATF6, ATG16L2, ATP12A, ATP2B1, ATP2C2, ATP6V1C2, ATRN, AVPI1, BAG1, BAMBI, BARX2, BBLN, BCAM, BCKDHA, BCL2L11, BEST1, BEX1, BEX2, BGN, BICDL2, BLNK,
BLOC1S2, BNIPL, BSPRY, BTG1, BTG2, C1GALT1, C5AR1, CA11, CA2, CALR, CAMK2D, CAPN12, CAPNS2, CARF, CASP14, CASZ1, CBX4, CCDC88B, CCNA1, CCNB1IP1, CCNL2, CCPG1, CD55, CD72, CDH1,
CDH4, CDK2AP2, CDK5RAP3, CDKN1A, CDKN1C, CDKN2A, CDKN2B, CDSN, CEACAM19, CEBPA, CEBPB, CEBPD, CEBPG, CELSR3, CERCAM, CERS3, CERS4, CES2, CES3, CHST1, CIRBP, CITED2, CKB, CLCA4, CLCN3,
CLDN1, CLDN7, CLDND1, CLGN, CLIC3, CLIP4, CLYBL, CMKLR2, COBL, COBLL1, COL14A1, COL8A2, COQ8A, COX7A2L, COXFA4L2, CPE, CPEB3, CPSF4, CRABP2, CRAT, CRCT1, CREG1, CRELD1, CRELD2, CRISPLD2,
CRYAB, CRYBG2, CSAD, CSTA, CSTB, CTAGE1, CTAGE15, CTAGE4, CTAGE6, CTAGE8, CTAGE9, CTBS, CTSD, CTSH, CUL9, CWH43, CXCL1, CXCL2, CXCL3, CYB561, CYB5R1, CYFIP2, CYP20A1, CYP2R1, CYP3A5,
CYP4F11, CYP4F12, CYP4F2, CYP4F3, CYSTM1, D2HGDH, DCST2, DCXR, DDIT3, DEFB1, DERL2, DGAT2, DLX3, DMGDH, DMKN, DNAH1, DNAJB11, DNAJB9, DNAJC3, DNASE2, DNHD1, DOP1A, DQX1, DSC1, DSG1,
DSG3, DST, DUOX1, DUOX2, DUOXA1, DUSP1, ECH1, ECHDC2, ECI1, EDA2R, EEF1A2, EEIG1, EFNA3, EGR1, EIF1, ELF3, ELOVL7, EML2, ENDOV, ENO3, ENTPD2, EPAS1, EPB41L4B, EPGN, EPHB3,
EPHX2, EPHX3, EPPK1, EPS8L2, ERFE, ERICH2, ERLEC1, ERO1A, ERO1B, ERP44, ESRP1, ESYT3, ETNK2, ETS2, EVPL, EXPH5, FABP5, FABP5P3, FADS3, FAM110B, FAM135A, FAM193B, FAM228B, FANCE, FBXL16,
FBXO25, FBXO42, FBXW7, FCGBP, FDXR, FGF2, FIBIN, FICD, FKBP10, FKBP2, FLYWCH1, FOS, FOSB, FOSL2, FOXA2, FOXN1, FOXP2, FOXQ1, FTH1, FTL, FXYD3, FZD6, GAA, GABARAPL1, GABARAPL3,
GADD45A, GAREM1, GCAT, GCLC, GDF15, GDPD2, GFPT1, GGT6, GHITM, GLIPR1L2, GLS2, GLTP, GNAO1, GOT1, GPCPD1, GPNMB, GPR15LG, GRAMD2A, GRHL1, GRHL3, GSAP, GSE1, GSR, GTPBP2, GUCA1B,
GULP1, H1-2, H2AC4, H2AC8, H6PD, HADHB, HAP1, HERPUD1, HES2, HEY1, HID1, HK2, HKDC1, HLCS, HM13, HOOK1, HOPX, HOXD8, HPX, HSD17B8, HSF4, HSP90B1, HSP90B2P, HSPA13, HSPA4L,
HSPA5, HSPA9, HSPB1, HSPBAP1, HYOU1, ICA1, ID4, IDH1, IDUA, IFI30, IFRD1, IFT27, IGF2R, IGFBP3, IGFL2, IGFL3, IGFL4, IL1RN, IL20RB, IL33R, IL36RN, IL6R, IMPA2, INPP5D, IP6K2,
IQANK1, IRS2, ISCU, ITGB7, ITIH4, ITPRIP, IZUMO4, JMJD7, JUNB, KCNAB2, KIF26B, KITLG, KLF3, KLF4, KLF5, KLHDC7B, KLHDC8B, KLHL29, KLHL31, KLK10, KLK11, KLK13, KLK5, KLK7, KLK8,
KLK9, KRT1, KRT10, KRT13, KRT16, KRT17, KRT23, KRT4, KRT6A, KRT6B, KRT6C, KRT77, KRT80, KRTDAP, KYAT3, LAMA5, LAMP3, LARP1B, LCN12, LCN2, LEMD1, LEPR, LETMD1, LGALS4, LGALS7,
LGALS7B, LGI2, LHFPL2, LLGL2, LONP1, LRAT, LRRC37A, LRRC37A2, LRRC37A3, LRRC37B, LRRC8B, LRRN4CL, LTB4R, LTBP4, LURAP1L, LY6D, LY6G6C, LYNX1, LYNX1-SLURP2, LYPD3, LYPD5, LYPD6B, MACROD1, MAFB, MAGT1,
MAL2, MAML3, MANF, MAP1A, MAP1LC3B, MAP1LC3B2, MAP2, MDK, MDM2, METRNL, MFSD6, MIA2, MIF4GD, MKNK2, MLXIPL, MMP28, MNMIP1, MOCOS, MPC1, MSH4, MSLN, MST1, MST1L, MT1X, MT2A,
MTO1, MTSS2, MUC1, MUC15, MUC20, MXD1, MXI1, MYCL, MYCLP1, MYH14, MYO15B, MYO5B, NAB2, NADSYN1, NAMPT, NAPRT, NAV2, NBEAL2, NCCRP1, NCF2, NDRG1, NEBL, NECAB3, NECTIN1, NECTIN4,
NEDD4, NEURL1, NFE2L1, NFE2L2, NFIL3, NFKBIZ, NGFR, NIBAN1, NID1, NINJ1, NIPAL4, NIT1, NKPD1, NLRX1, NMRK1, NOD2, NOL3, NOTCH1, NOTCH3, NOXA1, NPDC1, NRARP, NSMAF, NTN4, NUCB1,
NUCB2, NUPR1, OCLN, OFD1, OGT, OLFML2A, OPLAH, ORAI2, ORAI3, OS9, OSCAR, OSER1, OVOL1, P4HTM, PABPC1L, PAN2, PAQR6, PAQR7, PCDH1, PCED1A, PCK2, PDIA2, PDIA3, PDIA4, PDIA6,
PERP, PFDN2, PGAP2, PGAP3, PGLYRP3, PGLYRP4, PGPEP1, PHYHIP, PHYKPL, PIGA, PIK3C2B, PIM3, PITPNM3, PJVK, PKP1, PLA2G12A, PLA2G4F, PLA2G6, PLCD1, PLD1, PLEKHA7, PLEKHG1, PLEKHG4, PLEKHG6, PLIN2,
PLPP5, PLTP, PMFBP1, PNRC1, POLR2J, POLR2J2, POLR2J3, POU2F3, PPARG, PPFIBP2, PPIL6, PPL, PPP1R15A, PPP1R3E, PRKRA, PRODH, PRPH, PRSS16, PRSS22, PRSS27, PSAP, PTGES, PTP4A1, PTPRH, PTX3,
PYCR1, RAB25, RAB38, RAB39B, RAD9A, RAET1E, RAET1G, RAET1L, RALGDS, RAP1GAP, RAPGEFL1, RARG, RASSF5, RASSF6, RBCK1, RCN2, RDH10, RDH12, REPIN1, RGS16, RGS2, RHBDD2, RHBDL1, RHCG, RHOD,
RHOQ, RHOV, RND1, RND3, RNF112, RNF128, RNF141, RNF144B, RNF185, RNF187, RPAIN, RPL12, RPL13A, RPS6KA2, RPS6KA6, RRAD, RRAGD, RTN3, RUBCNL, RUNDC3A, RXRA, RYR1, S100A8, S100A9, SACK1C,
SACK1E, SARAF, SARM1, SAT1, SAT2, SBSN, SCN4B, SCN9A, SCNN1A, SCNN1B, SDF2L1, SDSL, SEC11C, SEL1L, SEL1L3, SEMA3B, SEPHS2, SERP1, SERPINA3, SERPINB1, SERPINB12, SERPINB13, SERPINB3, SERPINB4, SESN1,
SESN2, SESN3, SEZ6L2, SGPP2, SH3BP2, SH3YL1, SHC1, SHISA4, SIL1, SIPA1L2, SLAMF7, SLC16A5, SLC22A15, SLC22A23, SLC22A3, SLC23A3, SLC25A27, SLC25A29, SLC28A3, SLC29A2, SLC29A4, SLC2A1, SLC35B1, SLC35F6, SLC38A2,
SLC39A11, SLC3A2, SLC49A4, SLC50A1, SLC5A1, SLC67A1, SLC6A14, SLC6A9, SLC7A11, SLC7A4, SLC7A5, SLCO4A1, SLIT3, SLPI, SMIM10, SMIM10L2A, SMIM10L2B, SMIM14, SMPDL3A, SMYD3, SORCS2, SOX6, SPATA18, SPINK5, SPPL3,
SPRR1B, SPRR2A, SPRR2B, SPRR2D, SPRR2E, SPRR2F, SPRR2G, SPRR3, SQSTM1, SREBF1, SRXN1, ST6GALNAC2, ST6GALNAC4, STC2, STEAP4, STIM1, SULF1, SULT1A1, SULT1A2, SULT1A3, SULT1A4, SULT1E1, SULT2B1, SYBU, SYNE1,
SYNGR3, SYT7, SYT8, SYTL1, SYVN1, TACC2, TAF1D, TCEA1, TENT5A, TGIF1, TGM1, THBD, THBS3, THNSL2, TIMP3, TINCR, TLCD2, TLN2, TM7SF2, TMC4, TMED2, TMEM125, TMEM134, TMEM141, TMEM168,
TMEM184A, TMEM39A, TMEM45A, TMEM45B, TMEM50B, TMEM63C, TMEM79, TMEM80, TMEM86A, TMPRSS4, TNFAIP2, TNNI2, TNNT2, TNXA, TNXB, TOM1, TPBG, TPD52L1, TPPP, TPT1, TPT1P8, TRAF1, TRAM1, TRANK1, TRAPPC6A,
TRIAP1, TRIB1, TRIB3, TRIM29, TRPV1, TSC22D3, TSLP, TSPYL2, TST, TTC17, TTC39A, TTLL1, TUBE1, TYSND1, U2AF1L4, UFM1, ULBP1, ULBP2, ULBP3, ULK3, UNC13D, UNC5B, UNC5CL, UPK1B, UPP1,
USH1G, UST, VAMP2, VEGFA, VSIR, VSTM2L, VWA5A, VWCE, WARS1, WDR41, WDR45, WFDC5, WFS1, WIPI1, WNT10A, WNT4, WSB1, YIPF6, ZBTB7B, ZDHHC21, ZFAND1, ZFAND2A, ZFP36, ZMAT3, ZNF185,
ZNF277, ZNF467, ZNF667, ZNF750
